alpha-beta T cell differentiation
Bos taurus, Gene Ontology annotations

The process in which a precursor cell type acquires the specialized features of an alpha-beta T cell. An alpha-beta T cell is a T cell that expresses an alpha-beta T cell receptor complex.

Identifier: GO:0046632
Synonyms: alpha-beta T lymphocyte differentiation; alpha-beta T-cell differentiation; alpha-beta T-lymphocyte differentiation
Parent terms: is a T cell differentiation; is a alpha-beta T cell activation
Child terms with annotated genes: NK T cell differentiation (1); alpha-beta T cell lineage commitment (9); beta selection (1); CD4-positive, alpha-beta T cell differentiation (23); CD8-positive, alpha-beta T cell differentiation (2)
Aspect: biological process
Evidence codes: IEA electronic annotation; ISS sequence or structural similarity

Genes annotated directly (2):
- ANXA1 (annexin A1): involved in, IEA
- PTCRA (pre T cell antigen receptor alpha): involved in, ISS; IEA

Further genes annotated to more specific terms (27):
- KMT2A (lysine methyltransferase 2A)
- GPR183 (G protein-coupled receptor 183)
- NFKBIZ (NFKB inhibitor zeta)
- ATF2 (activating transcription factor 2)
- CTSV (cathepsin V)
- RSAD2 (radical S-adenosyl methionine domain containing 2)
- RHOA (ras homolog family member A)
- ICOS (inducible T cell costimulator)
- TBK1 (TANK binding kinase 1)
- IL12A (interleukin 12A)
- IL21 (interleukin 21)
- PDP2 (pyruvate dehydrogenase phosphatase catalytic subunit 2)
- BATF (basic leucine zipper ATF-like transcription factor)
- IL10 (interleukin 10)
- IRF4 (interferon regulatory factor 4)
- MYB (MYB proto-oncogene, transcription factor)
- EOMES (eomesodermin)
- IL12B (interleukin 12B)
- LY9 (lymphocyte antigen 9)
- STAT3 (signal transducer and activator of transcription 3)
- TBX21 (T-box transcription factor 21)
- TMEM98 (transmembrane protein 98)
- SEMA4A (semaphorin 4A)
- ASCL2 (achaete-scute family bHLH transcription factor 2)
- MTOR (mechanistic target of rapamycin kinase)
- TNFSF8 (TNF superfamily member 8)
- IL6 (interleukin 6)
